# thick pulmonary valve

Organism: Mus musculus
Source: Mouse Genome Informatics, Mammalian Phenotype annotations of single-gene genotypes

an increase in the ratio of the pulmonary valve wall thickness to the pulmonary artery wall thickness

Genes whose perturbation gives this phenotype (9):
- Efnb2 (ephrin B2): Efnb2<tm1Henk>/Efnb2<tm1Henk> PMID:15223333
- Plce1 (phospholipase C, epsilon 1): Plce1<tm1Tkat>/Plce1<tm1Tkat> PMID:15743817
- Hbegf (heparin-binding EGF-like growth factor): Hbegf<tm1.1Mek>/Hbegf<tm1.1Mek> PMID:12621152
- Adam17 (a disintegrin and metallopeptidase domain 17): Adam17<woe>/Adam17<woe> PMID:20194968
- Gja1 (gap junction protein, alpha 1): Gja1<W45X>/Gja1<W45X> PMID:15548583
- Hey2 (hairy/enhancer-of-split related with YRPW motif 2): Hey2<tm1Kkb>/Hey2<tm1Kkb> PMID:23288164
- Zfpm2 (zinc finger protein, multitype 2): Zfpm2<tm1Jml>/Zfpm2<tm1Jml> PMID:10888889
- Galnt1 (polypeptide N-acetylgalactosaminyltransferase 1): Galnt1<tm1.1Jxm>/Galnt1<tm1.1Jxm> PMID:25615642
- Ackr3 (atypical chemokine receptor 3): Ackr3<tm1.1Twb>/Ackr3<tm1.1Twb> PMID:21246655

Further genes annotated to more specific terms (8):
Tgfb2 Adam19 Foxc1 Egr2 Ntf3 Gata4 Vgll4 Actn2

Identifier: MP:0010601
Synonyms: thick pulmonic valve; thick right arterial valve; thick right semi-lunar valve; thick right semilunar valve; thickened pulmonary valve; TPV
Parent terms: is a abnormal pulmonary valve morphology; is a thick semilunar valve
Child terms with annotated genes: thick pulmonary valve cusps (10)
